# transcription repressor complex

Organism: Rattus norvegicus
Source: Gene Ontology annotations
Aspect: cellular component
Evidence codes: IBA biological aspect of ancestor; IDA direct assay; IEA electronic annotation; ISO sequence orthology; ISS sequence or structural similarity

A protein complex that possesses activity that prevents or downregulates transcription.

Genes annotated directly (17):
- Akirin2 (akirin 2): part of, IDA PMID:18460465
- Ywhab (tyrosine 3-monooxygenase/tryptophan 5-monooxygenase activation protein, beta): part of, IDA PMID:18460465
- Lin37 (lin-37 DREAM MuvB core complex component): part of, IEA
- Ctbp2 (C-terminal binding protein 2): part of, ISS; IEA; ISO
- Tfap4 (transcription factor AP-4): part of, IEA
- Ctbp1 (C-terminal binding protein 1): part of, ISS; ISO
- Ccnd1 (cyclin D1): part of, ISS; IEA; ISO
- Mdm4 (MDM4 regulator of p53): part of, IBA; ISO
- Gmnn (geminin, DNA replication inhibitor): part of, IBA; IEA; ISO
- Tbl1xr1 (TBL1X/Y related 1): part of, IBA; ISO
- Hdac3 (histone deacetylase 3): part of, ISS; ISO
- Tbl1x (transducin (beta)-like 1 X-linked): part of, IBA; ISO
- Lin9 (lin-9 DREAM MuvB core complex component): part of, IEA
- Rest (RE1-silencing transcription factor): part of, IDA PMID:17130167; IBA; IEA; ISO
- Insm1 (INSM transcriptional repressor 1): part of, IBA; IEA; ISO
- Depdc1 (DEP domain containing 1): part of, IBA; IEA; ISO
- Gfi1 (growth factor independent 1 transcriptional repressor): part of, ISS; ISO

Genes annotated directly: part of, IEA; ISO (32):
Coro2a, Hdac1, Jazf1, Ddx20, Jund, Rcor1, Spen, Nr5a2, Rcor3, Phf12, Gata1, Gli3, Sp1, Gps2, Zfpm1, Sdr16c5, Sp3, Hoxc9, Nr0b2, Elane, Hey2, Zbtb16, Relb, Sin3a, Etv3,
Mdm2, Hdgf, Cdx2, Smad3, Ncor2, Mier1, Jun

Genes annotated directly: part of, ISO (19):
Ar Arid4a C1d Cbx5 H1f0 Hdac2 Hdac4 Hmgb1 Kdm1a Men1 N4bp2l2 Ncor1 Pou5f1 Prdm10 Prdm16 Rbbp8 Rbpj Ski Tp53

Further genes annotated to more specific terms (23):
- Mga (MAX dimerization protein MGA)
- Drap1 (Dr1 associated protein 1)
- Pasd1 (PAS domain containing repressor 1)
- Hdac5 (histone deacetylase 5)
- Mxd1 (max dimerization protein 1)
- Mxi1 (MAX interactor 1, dimerization protein)
- Myc (MYC proto-oncogene, bHLH transcription factor)
- Per2 (period circadian regulator 2)
- Max (MYC associated transcriptional regulator X)
- Mnt (MAX network transcriptional repressor)
- Tfdp1 (transcription factor Dp-1)
- Tbx18 (T-box transcription factor 18)
- Bin1 (bridging integrator 1)
- Foxo3 (forkhead box O3)
- Ctnnb1 (catenin beta 1)
- Tbx22 (T-box transcription factor 22)
- Dr1 (down-regulator of transcription 1)
- Cry2 (cryptochrome circadian regulator 2)
- Tbx15 (T-box transcription factor 15)
- E2f6 (E2F transcription factor 6)
- Ctnnbip1 (catenin, beta-interacting protein 1)
- Lin54 (lin-54 DREAM MuvB core complex component)
- Lin52 (lin-52 DREAM MuvB core complex component)

Identifier: GO:0017053
Synonyms: transcription factor inhibitor complex; transcriptional repressor complex
Parent terms: is a transcription regulator complex
Child terms with annotated genes: RNA polymerase II transcription repressor complex (23); Cry-Per complex (3)
